GO term: P-type manganese transporter activity
Species: Saccharomyces cerevisiae S288C
Database: Gene Ontology annotations
Description: Enables the transfer of a solute or solutes from one side of a membrane to the other according to the reaction: ATP + H2O + Mn2+(in) = ADP + H+ + Mn2+(out) + phosphate.
Identifier: GO:0140613
Parent terms: is a manganese ion transmembrane transporter activity; is a P-type ion transporter activity; is a ATPase-coupled monoatomic cation transmembrane transporter activity
Aspect: molecular function
Evidence codes: IDA direct assay

Genes annotated directly (1):
- PMR1 (Ca(2+)/Mn(2+)-transporting P-type ATPase PMR1): enables, IDA PMID:10801856
